GO term: sialic acid binding
Species: Danio rerio
Database: Gene Ontology annotations
Description: Binding to a sialic acid, a N- or O- substituted derivative of neuraminic acid, a nine carbon monosaccharide. Sialic acids often occur in polysaccharides, glycoproteins, and glycolipids in animals and bacteria.
Identifier: GO:0033691
Parent terms: is a carboxylic acid binding; is a carbohydrate derivative binding
Aspect: molecular function
Evidence codes: IBA biological aspect of ancestor

Genes annotated directly: enables, IBA (4):
bckdhbl, mag, sele, zmp:0000000650
